Organism: Mus musculus
Source: MSigDB 2026.2.Mm, GO biological process

Members (891):
Zdhhc3, Rnf144a, Itch, Ctsg, Abl1, Nfkbiz, Smurf2, Dpp9, Gkn2, Crtam, Il17f, Exosc6, Usp9x, Tyk2, Enpp3, Tlr8, Cyba, Fgl1, Brcc3, Fcho1, Pum2, Myo1f, Btn2a2, Ppt1, Lag3,
H2-Ob, 6030468B19Rik, C1qc, Slc22a13, Gusb, Ap1g1, Smpdl3a, Rbm47, Lamp1, Ranbp2, Rnf220, Ifng, Spi1, C8g, Skint11, Mif, Bcl2a1d, Kat2a, Lta, Clcf1, Cptp, Irf7, Inava, Tnf, Oasl1,
Cd4, Bag6, Il27ra, Nlrp1b, Hmgb1, Traf3, Ms4a1, Rara, Btk, Irak3, Cblb, Kcnk13, Btnl2, Frk, Elane, Irgm1, Ifi206, Prkce, Il33, Ralb, Gnas, Fcer1a, Gzmb, Slc15a4, Gm6377,
Atad5, Psen1, Scimp, Phb2, Washc4, Zbp1, Gata3, H2-M10.1, Trim15, Smpdl3b, Il23a, Brd2, Sirt2, Prkcq, Cd300ld, H2-DMb2, H2-T23, Banf1, Nfatc2, Lgals3, Mmp2, H2-Q10, Oas1d, Carmil2, Irgm2,
Sqstm1, Clec2h, Kcnj8, Usp46, Slc15a3, Kcnk6, Nfkbid, Il18r1, Ifi207, Sh2d1b1, Itk, Nlrp6, Skint6, B2m, Grb2, C1qbp, Rnf170, Fpr-rs3, Cfp, Herc6, Fosl2, Pja2, Cd81, Ifnl2, Cd5,
Eif2b5, Acod1, Zap70, Skint7, Xrcc6, Trim3, C8a, C1rb, Ikbip, Peli3, Mark4, Sash3, C4bp, C1qa, Kmt5b, Dpp4, Rab29, Trim5, Fpr-rs4, Anxa1, Kars1, Fcna, Irf2, Kat5, Ifih1,
Ly96, Mefv, Thy1, Ddx39a, Stmp1, Pvr, Nod1, Tomm70a, Ighg1, Krt1, Ripk2, Ptgs2os, Rab13, Eif2ak2, Il12b, Raet1d, Cnr1, Rps6ka3, Xcl1, Btrc, Hspd1, Rab7b, P2rx7, Sppl3, Mbl2,
Cd300ld2, Tnip1, Il1r1, Cfi, Zc3h12a, Lrrc19, Susd4, Dusp3, Gpr33, Stat5b, H2-DMa, Polr3b, Ltf, Atat1, Btnl12, Vsig4, Foxp1, Nras, Lpxn, Pik3ap1, Elf1, Pqbp1, Oas1h, Trim30a, Btn1a1,
Fpr-rs7, Ptpn11, Btnl10, Ddrgk1, Rictor, Med1, Tgfb2, Mir301, Bcl10, Oas1a, Gbp3, Ptprj, C1qb, Blk, Nod2, Elp6, Shld1, Pcbp2, Unc93b1, Ufl1, Rab11fip2, Or6a2, Ubqln1, Park7, Znrf4,
Nckap1l, Gm42742, Vav3, Klrd1, Arpp21, Skint9, Map3k20, Clec4n, Ptprs, Nectin2, Hrg, Esr1, Rapgef1, Pawr, Hras, Tnip3, Skint8, Cd300lf, Fyb2, Fadd, Mfhas1, Bmx, Ighe, Sla2, Adcy7,
Ddx41, Hexim1, Foxp3, Reg3g, Colec11, Card9, Pla2g5, Skint4, Ulbp1, Ptpn22, Erbin, Ccdc134, Ankrd17, Cd40lg, Fpr3, Fcgr1, Il12rb1, Shb, Colec10, Tnfsf13, Hc, Dusp22, Oas3, Zdhhc1, Camp,
Nploc4, Sectm1a, Tifa, Pdcd1lg2, Clu, Nop53, Dhx33, Card11, Ptafr, Pla2g4a, H2-D1, Pms2, Skap1, Gpr108, Nek7, C3ar1, Khdrbs1, Cd22, Cr2, Siva1, Ada, Tkfc, Znfx1, Dab2ip, Tbx21,
Ccl19, Igtp, Irf1, H60c, Plcg1, S100a14, Akt1, Cacnb3, Ube2n, Il23r, Hspa1a, Fzd5, Cd19, Tlr6, Sfpq, Pld4, Mr1, Tlr12, Cfd, Zdhhc12, Ubr2, Ddx60, Kcnn4, Rc3h2, Btnl9,
AI182371, Cd247, Fam120a, Fcer1g, Mapk1, Jak2, Stap1, Ticam1, Trim10, Zdhhc9, Mapk8, Arrb2, Msh2, Fosl1, Sh2d1a, Stat6, Arf6, C1ra, Nck1, Zcchc3, Plekha1, Trim41, Klhl6, Lbp, Cpt1a,
Btnl4, Usp15, Pvrig, Phb1, Nr4a3, Stx4a, Pten, Oas1c, Mapkapk3, Trim6, Nmur1, Tbk1, Cmklr1, Alpk1, Pnp, Sin3a, Ceacam1, Tec, Malt1, Hsp90aa1, Gzmc, Eif2b2, Fyb1, Nr1h4, Gbp7,
Otulin, Klri2, Stk11, Ikbke, Peli1, Ifi209, Lat2, Rela, Aurkb, Lyplal1, Bpifb1, H2-Eb1, Cd46, Gzmk, Cd24a, Wnk1, Il10, Cd74, Masp2, Appl2, Zfp683, Syk, Tax1bp1, Ifi35, Itgam,
Zdhhc18, Trim65, Zdhhc4, Laptm5, Lgr4, Pum1, Oas1e, Armh3, Znrf1, H2-Q7, Trem3, Tab1, Dhx9, Cd55b, Phpt1, Lax1, H2-M3, Tlr11, Fcnb, Pik3c3, Nmu, Matr3, Xiap, Stoml2, Treml4,
Tnfsf4, Ogt, Lsm14a, Zp3r, Akirin2, Bid, H2-T24, Cd300ld3, Letmd1, Zc3hav1, Cd79a, Pycard, Casp4, Itgb2, Zbtb1, Steep1, Ubash3a, Srebf1, Nos2, Usp50, Cd3g, Slc19a1, Cyrib, Nono, Slc39a6,
Naglu, Hpx, Il2, Csk, Crp, Src, Tspan6, Slamf6, Crkl, Tifab, Riok3, Rasgrp1, Skint2, Cbl, Rbm14, H60b, Cd1d1, Xpnpep1, Shc1, H2-Oa, Tnfsf13b, Clnk, Adam8, Trp53bp1, Tmem126a,
Fyn, Skint10, Mir326, Kmt5c, Mbl1, Plcg2, Clpb, Rbck1, Ezr, Cd8a, Map2k6, Prf1, Abhd8, Trim32, Ccr2, Polr3c, H2-Aa, Mndal, Cd160, Cd3d, Pspc1, Trex1, Il6, Pgc, Spsb3,
Lats2, Gimap3, Mapk14, Masp1, Casp1, Cd80, C4a, Lyn, Rnf7, H2-M11, Pram1, Gbp5, Ywhag, Egfr, Prkd1, Tlr4, Zp3, Ptprc, Stx7, Bcl2, Gsdme, Slc11a1, Nlrc3, Ifi213, Ifi205,
Ap3b1, Traf3ip3, Rps19, Mad2l2, Peli2, Cd59a, Ighg2c, Cd14, Rasgrp4, Ereg, Il21, Wnt5a, Ifnl3, Cd55, Cfhr4, Lgals9, Brcc3dc, Sting1, S100a9, Cd40, Irf4, Lacc1, Dhx35, Gimap5, Dhx58,
Ticam2, Themis, Ifi211, Ikbkg, Icosl, Cd86, Marchf5, Bcar1, Nmi, Prmt5, Cmtm3, Skint5, Wdfy1, Ccdc92, Eif2b1, Ifi204, Rnf185, Cd177, Trim25, Trem2, Mlh1, Nek9, H2-M2, Cactin, H2-Ea,
Rnf115, Ifi203, Ptpn2, Tap2, Smad6, A2m, C2, Hdac6, Gbp2b, Tlr3, Nlrp10, Tasl, Clec2g, Trat1, Rps3, Sectm1b, Map3k7, Ppp2ca, Clec7a, Clec2i, Klrk1, Nagk, Eif2ak4, Ecsit, Havcr2,
Tril, Hspa8, Clec4e, Tlr13, Rc3h1, Prkd2, Klrb1c, Gsdmd, Trim30d, Mul1, Tlr5, Skint3, Cd36, Pdcd1, Ccr7, Braf, Cd5l, Lcp2, Ctla4, Ube2k, Raet1e, Rtn4, Polr3f, Pde4d, Msr1,
Cd38, Tnfaip3, Myd88, Klri1, Aim2, Ighg2b, Tespa1, C9, Gdi1, Cul5, Clec2d, Pepd, Rigi, Nsd2, Adora3, Trim69, Ifi208, Trim30c, Gcsam, Lime1, Tnfrsf21, Plscr2, Slc15a2, Bax, Usp17le,
Itgb2l, Rif1, H2-Q6, Blnk, Fbxo38, Taok3, H2-M1, Mapk11, Rnf31, Ighm, Cd300a, Nlrp3, Arid5a, Ifi214, Map2k3, S100a8, Lypd10, Cyld, Traf2, Plscr1, Rnf135, Klhl22, Ptpn6, Cd47, Ddx56,
Dgkz, Gfi1, Nfkbil1, Ppp6c, Slc46a2, Rgcc, Ddx3x, Cfb, Vtcn1, Lypd11, Irf5, Cd3e, Shld3, Gramd4, Parp9, Irak2, Hcfc2, H2-DMb1, C3, Becn1, Cfhr2, Vav1, Zdhhc5, Fbxl2, Sphk2,
Nlrc4, Polr3d, Ighg3, Rsad2, Casr, Dpp8, Nlrx1, Fcmr, C1qtnf4, Btnl6, Cgas, C6, Il12a, Lrrfip2, Nr1h3, Trim12c, Sh2d1b2, Opa1, Prkcz, Irak1, Il18, Stat5a, Lamp2, Cd276, Fcrl5,
Usp29, Mavs, Fam118b, Cd53, Prkaa1, H2-Ab1, Chuk, C5ar1, Rap1a, Hsp90b1, Nfam1, H2-T3, Prkdc, Pikfyve, Ermap, Blvra, Clec2f, Sos1, Klre1, Cfh, Tlr9, Rabgef1, Tyrobp, Pik3r1, Cd44,
Cd300lb, Tirap, C8b, Lrrc14, Prnp, Azgp1, App, Tlr2, Txk, Skint1, Sarm1, Mef2c, Exosc3, Oas1f, Cd7, Lats1, Il4, Usp27x, Nfkb1, Cmtm7, Ep300, Hspa1b, Klk7, Cd2ap, Themis3,
Sh2b2, Cacnb4, Ninj1, Xrcc5, Dennd1b, H2-M9, Themis2, Gm12610, Appl1, Paxip1, Eif2b4, Lck, Mmp12, Ido1, Serping1, Clec2e, C7, Nr1d1, Abhd17a, Il17a, Ipo5, Gbp2, Socs5, Fpr-rs6, Fpr1,
Itpripl1, Pld3, C1s2, Nlrp1a, Slamf1, Sirt1, Slc39a10, Cav1, Tgfb1, Psen2, Mapkapk2, Trim56, C1s1, Csnk1a1, Il6st, C4b, Gpld1, H2-K1, Parp1, Tlr1, Trim31, Rftn1, Rnf125, Prkcb, Casp6,
Cd226, Tyro3, Traf6, Rnf34, Cd72, Trim62, Pde4b, Usp18, Tlr7, Tnip2, F2rl1, Aars2, Il4ra, Hlx, Sec14l1, Cadm1, Irf3, Pdpk1, Il1b, Nfkbia, Btnl1, Gps2, Ywhae, Irak4, Brd4,
Xbp1, Tnfrsf13c, Cr1l, Eif2b3, Tfrc, Lrch4, Hmgb2, Il18rap, Gpr65, Fcer2a, Nlrc5, Myo1g, Cd274, Gpatch3, Smurf1, Polr3g, Hmces, Fcgr3, Otud4, Lipa, Igha, Rnf39, Fpr2, Plcl2, Shld2,
Gpr31b, Cd28, Epg5, Ffar2, Cd79b, Cd59b, Tarbp2, Lat, Usp12, Prkch, Il15, C5ar2, Pck1, Trim11, Mog, Ufd1

Set: GOBP_POSITIVE_REGULATION_OF_IMMUNE_RESPONSE
positive regulation of immune response
Exact source: GO:0050778
